Organism: Homo sapiens
Source: ChEA3 tissue library, muscle
Content: genes co-expressed with the factor in samples of this tissue

Co-expressed genes (300):
MLXIP PNPLA7 SLC27A1 STAT5B TACC2 SCN4A ECHDC2 TRAPPC9 PER1 EEF2K CAMK2B CLCN1 RAPGEF3 ADCY4 FYCO1 RGMA ZNF592 RYR1 TFEB ZNF423 MYH14 KLHL33 RILPL1 DIPK2B MEF2D
MAU2 UBAP1L RNF123 TCEA3 RASA4 SPEG SLC29A2 EEPD1 KCNT1 TRIP10 SEMA6C STIM1 MAPT RXRA C10orf71 EZH1 USHBP1 FHL3 KANK3 ASB16 CAND2 CBX7 MAST2 ATP2B2 TRAPPC12
NOTCH4 PLCD4 DGKZ RPTOR ADCY2 PACSIN3 NFIC TOB2 MLLT6 ATP2A1 DOP1B PHKG1 ALDH1L1 CACNA1S MAVS KCNA7 ADSS1 SEMA4D NOS1 NFATC1 CEP85 DYRK1B POU6F1 ARHGEF15 COQ8A
SMTNL2 TRIM7 RANBP10 MYLK2 USP19 SATB1 DENND4B MCF2L CDH23 SCARF1 SLC2A4 EPS15L1 SMTNL1 PFKFB1 NEURL1 RORC DAPK2 FHOD1 CECR2 MYBPC2 CLUH ART1 GIMAP1 JPH1 TRIM54
RAD23A PYGM CASTOR3P MMRN2 CNKSR1 IPO13 ASB10 GPR157 MYORG WNK2 GIMAP8 SBK1 ATP1A2 RNF157 KLHL38 AGPAT3 ARHGEF10L PROB1 UBOX5 OBSCN ASPSCR1 KIF1C PRKN KCNJ11 FLII
SMYD4 CRY2 KANSL3 FEM1A STAG3L3 MLXIPL TMEM94 EEF1A2 POLR3E PIK3C2B LGI4 FCSK EXD3 P2RY2 SEC14L1 PARVB ZNF76 SHANK3 SPTBN4 CYTH1 FBXO31 MBP AKAP1 RPL3L OGDH
SLC17A7 DIP2C ZNF366 WDTC1 KCNJ12 ROBO4 TNNI2 RASA4B TPO CES3 STAG3 GMPR CAMK2A GPD1 PPP1R1A ANKRD23 TOM1 PER2 THRA SHMT1 PLA2G4C MYO18A INTS11 BCL6 ABLIM2
RPUSD4 GPHN HMCN2 USP2 SEMA3G PDK2 MAPK12 PFKM RTN2 THRB FBXW4 CBFA2T3 DCAF8 CACNB1 ACACB TLE1 TNNT3 HLF SLC36A2 VWF GRIP2 TCAP GIMAP5 TBC1D17 KBTBD12
GAMT MVB12B AMPD1 BCL2 CIROZ ACSS2 ICAM2 SYPL2 CELSR2 BTNL9 LARP4B SHE PER3 MN1 SLC25A42 TNNC2 PLA2G4F PRPF40B UBE3B TPPP VPS4A SRL POLL TMOD4 ASB2
SYNPO SCN1B ASB15 TBC1D4 PACS2 TADA2B PCBD2 KAT8 MYOZ1 ANKRD39 MAOB DUSP26 FOXJ2 EHBP1L1 ZXDC MKNK2 DGLUCY ART3 TNRC6C ARRDC2 ACHE PGM1 CNNM3 TMEM201 FGD5
TMEM38A MYPN PGPEP1L TRAP1 KLHL30 ASB4 STIMATE-MUSTN1 PDE4A COX6A2 LBX1 SEC31B GIMAP6 KIAA1217 DMTN UBAC1 PARP6 MTG2 PRKCQ STAG3L5P SMARCA2 TNNT1 CLTCL1 ESAM SH2D3C MYOM2
TMEM266 CACNG6 ALS2CL CHRNA10 ZBTB16 PEBP4 VSIG10 PADI2 CACNG1 TRAK1 RGS9BP SPTB SLC25A45 CAMK2G STYXL2 PLIN5 GIMAP4 ZNF710 NRAP LRRC14B PPIP5K1 BIN1 HHATL PTPN3 SNX15

Transcription factor: SOX13 (SRY-box transcription factor 13)
